# centriole assembly

Organism: Rattus norvegicus
Source: Gene Ontology annotations
Aspect: biological process
Evidence codes: IEA electronic annotation; ISO sequence orthology; ISS sequence or structural similarity

A cellular process that results in the assembly of one or more centrioles.

Genes annotated directly (7):
- Cpap (centrosome assembly and centriole elongation protein): acts upstream of or within, ISO
- Cep85 (centrosomal protein 85): involved in, IEA; ISO
- Mcidas (multiciliate differentiation and DNA synthesis associated cell cycle protein): involved in, ISS
- Rbm14 (RNA binding motif protein 14): involved in, IEA; ISO
- Ccdc61 (coiled-coil domain containing 61): involved in, ISS; IEA; ISO
- Nup62 (nucleoporin 62): involved in, ISO
- Ccdc183 (coiled-coil domain containing 183): acts upstream of or within, ISO

Further genes annotated to more specific terms (21):
- Cep63 (centrosomal protein 63)
- 4933427D14Rikl (RIKEN cDNA 4933427D14 gene like)
- Cep295 (centrosomal protein 295)
- Ccp110 (centriolar coiled-coil protein 110)
- Plk4 (polo-like kinase 4)
- Cep135 (centrosomal protein 135)
- Ccdc78 (coiled-coil domain containing 78)
- Cep72 (centrosomal protein 72)
- Cntrob (centrobin, centriole duplication and spindle assembly protein)
- Poc1b (POC1 centriolar protein B)
- Cetn2 (centrin 2)
- Cetn4 (centrin 4)
- Deup1 (deuterosome assembly protein 1)
- Cdk5rap2 (CDK5 regulatory subunit associated protein 2)
- C2cd3 (C2 domain containing 3 centriole elongation regulator)
- Ccdc57 (coiled-coil domain containing 57)
- Poc5 (POC5 centriolar protein)
- Cdk2 (cyclin dependent kinase 2)
- Sass6 (SAS-6 centriolar assembly protein)
- Wdr62 (WD repeat domain 62)
- Cep44 (centrosomal protein 44)

Identifier: GO:0098534
Parent terms: is a microtubule organizing center organization; is a membraneless organelle assembly
Child terms with annotated genes: centriole replication (22); de novo centriole assembly (4)
